Organism: Escherichia coli K-12
Source: Gene Ontology annotations
Aspect: biological process
Evidence codes: IEP expression pattern; IMP mutant phenotype

Genes annotated directly (2):
- narX (sensor histidine kinase NarX): acts upstream of or within, IEP PMID:2832370
- narQ (sensor histidine kinase NarQ): acts upstream of or within, IMP PMID:1508040

GO term: cellular response to nitrate
Any process that results in a change in state or activity of a cell (in terms of movement, secretion, enzyme production, gene expression, etc.) as a result of a nitrate stimulus.
Identifier: GO:0071249
Parent terms: is a response to nitrate; is a cellular response to oxygen-containing compound; is a cellular response to reactive nitrogen species
